Organism: Homo sapiens
Source: miEAA, GO Annotations indirect mature

microRNAs (10):
- hsa-miR-196a-5p
- hsa-miR-218-5p
- hsa-let-7c-5p
- hsa-miR-155-5p
- hsa-miR-331-3p
- hsa-miR-324-5p
- hsa-miR-25-3p
- hsa-miR-17-5p
- hsa-miR-484
- hsa-miR-328-3p

microRNA set: regulation of DNA damage response, signal transduction by p53 class mediator resulting in transcription of p21 class mediator (GO:1902162)
